GO term: negative regulation of microtubule depolymerization
Species: Bos taurus
Database: Gene Ontology annotations
Description: Any process that stops, prevents, or reduces the frequency, rate or extent of microtubule depolymerization; prevention of depolymerization of a microtubule can result from binding by 'capping' at the plus end (e.g. by interaction with another cellular protein of structure) or by exposing microtubules to a stabilizing drug such as taxol.
Identifier: GO:0007026
Synonyms: down regulation of microtubule depolymerization; down-regulation of microtubule depolymerization; downregulation of microtubule depolymerization; microtubule stabilization; negative regulation of microtubule disassembly
Parent terms: is a negative regulation of microtubule polymerization or depolymerization; is a regulation of microtubule depolymerization; is a negative regulation of protein depolymerization; is a negative regulation of supramolecular fiber organization
Regulates: negatively regulates microtubule depolymerization
Aspect: biological process
Evidence codes: IBA biological aspect of ancestor; IEA electronic annotation; ISS sequence or structural similarity

Genes annotated directly (3):
- SPEF1 (sperm flagellar 1): involved in, ISS
- CIB1 (calcium and integrin binding 1): involved in, ISS; IEA
- GAS2L2 (growth arrest specific 2 like 2): involved in, ISS

Genes annotated directly: involved in, IBA (5):
CAMSAP1, CKAP2, APC, CAMSAP2, BMERB1

Genes annotated directly: involved in, IEA (9):
ARHGEF2, CLASP1, CLASP2, HDGFL3, KATNB1, MAP2, NAV3, TAOK1, TTBK2
